Cell type: T cell, Blood, Large B Cell Lymphoma
Species: Homo sapiens
Database: CellMarker 2.0
Cell Ontology: CL:0000084
Papers: Tumor Microenvironment composition and severe cytokine release syndrome (CRS) Influence Toxicity in Patients with Large B Cell Lymphoma Treated with Axicabtagene Ciloleucel. Clinical cancer research : an official journal of the American Association for 2020 (PMID 32669372)
Tissue: Blood
Condition: Large B Cell Lymphoma

Marker genes (1):
- CD3γ: experiment (PMID 32669372)
